negative regulation of neuroinflammatory response
Sus scrofa, Gene Ontology annotations

Any process that stops, prevents or reduces the frequency, rate or extent of neuroinflammatory response.

Identifier: GO:0150079
Parent terms: is a negative regulation of inflammatory response; is a regulation of neuroinflammatory response
Regulates: negatively regulates neuroinflammatory response
Child terms with annotated genes: negative regulation of astrocyte activation (2); negative regulation of microglial cell activation (3)
Aspect: biological process
Evidence codes: IBA biological aspect of ancestor; IEA electronic annotation

Genes annotated directly (4):
- TNFRSF1B (TNF receptor superfamily member 1B): involved in, IBA; IEA
- NR1D1 (nuclear receptor subfamily 1 group D member 1): involved in, IEA
- TREM2 (triggering receptor expressed on myeloid cells 2): involved in, IEA
- LOC100517427: involved in, IBA

Further genes annotated to more specific terms (2):
- TAFA3 (TAFA chemokine like family member 3)
- CST7 (cystatin F)
